Red Pulp Macrophages
Homo sapiens, Enrichr library PanglaoDB Augmented 2021

Set type: marker genes of a cell type
Resource: https://panglaodb.se/

Genes (110):
ADGRE1, ADGRE3, ADORA3, AIF1, AOAH, AQP9, C1QA, C3AR1, C5AR1, CASP5, CCR1, CCR3, CCR5, CD14, CD163, CD300A, CD300C, CD300E, CD300LB, CD300LF, CD86, CEACAM4, CLEC10A, CLEC12A, CLEC4A,
CLEC5A, CLEC7A, CSF1R, CSF2RB, CSF3R, CTSS, CXCR2P1, CYBB, CYTH4, FCER1G, FCGR1CP, FCGR2A, FCGR2B, FCGR2C, FCGR3A, FCGR3B, FCN1, FGD2, FGL2, FGR, FOLR2, FPR1, FPR2, GIMAP4, GIMAP8,
HAVCR2, HCK, HK3, HMOX1, IGSF6, ITGAM, ITGAX, JAML, LILRA1, LILRA3, LILRA6, LILRB1, LILRB2, LILRB3, LILRB4, LRRC25, LST1, LY86, LYZ, MARCO, MERTK, MNDA, MPEG1, MS4A14, MS4A4A,
MS4A6A, MS4A7, MYO1F, NCF1, NCF1B, NCF1C, NCF2, NCF4, NFAM1, NR1H3, P2RY13, PILRA, PLEK, RNASE6, SIGLEC1, SIGLEC14, SIGLEC5, SIGLEC7, SIGLEC9, SIRPB2, SLC11A1, SLC40A1, SLC7A7, SPI1, SPIC,
TBXAS1, TFEC, TLR2, TLR8, TREM1, TREML4, TYROBP, VCAM1, VSIG4, WDFY4
